# congenital myasthenic syndrome 4A

Organism: Danio rerio
Source: Alliance of Genome Resources disease annotations
Evidence codes: IEA electronic annotation

A congenital myasthenic syndrome characterized by postsynaptic neuromuscular junction defects, early-onset progressive muscle weakness, and prolonged opening and activity of the acetylcholine receptor channel that has material basis in heterozygous or rarely biallelic mutation in the CHRNE gene on chromosome 17p13.

Associated genes (1):
- chrne (cholinergic receptor, nicotinic, epsilon): implicated via orthology, IEA based on CHRNE (Hsa), Chrne (Mmu)

Identifier: DOID:0110678
Synonyms: CMS1A1; CMS4A; CMS Ia1; congenital myasthenic syndrome 4A, slow-channel; Congenital Myasthenic Syndrome Type Ia1; congenital myasthenic syndrometype Ia1
Parent terms: is a autosomal dominant disease; is a autosomal recessive disease; is a congenital myasthenic syndrome 4
